Relations of Homo sapiens NOL6 in curated interaction databases, through Pathway Commons

NOL6 interacts with AATF (BioGRID) [PMID 26344197, 31363146]; ABT1 (BioGRID) [PMID 33961781]; ADAR (BioGRID) [PMID 32433965]; ANLN (BioGRID) [PMID 31586073]; ANOS1 (BioGRID) [PMID 33961781]; ARL16 (BioGRID) [PMID 35844135]; BEND3 (BioGRID) [PMID 33961781]; BIRC3 (BioGRID) [PMID 30948266]; BMI1 (IntAct/BioGRID) [PMID 24457600, 34316702]; BRD3 (BioGRID) [PMID 30554943]; BRD4 (BioGRID) [PMID 30554943]; CCNF (BioGRID) [PMID 33729478, 36114006]; CDC42 (BioGRID) [PMID 31871319]; CFTR (IntAct) [PMID 36012204]; CHD3 (BioGRID) [PMID 28977666]; CHD4 (BioGRID) [PMID 28977666]; CIC (BioGRID) [PMID 29844126]; CIT (BioGRID) [PMID 31586073]; CTCFL (BioGRID) [PMID 33961781]; CUL4B (BioGRID) [PMID 30945288]; DCPS (BioGRID) [PMID 29478914]; DDX18 (BioGRID) [PMID 26344197]; DDX24 (BioGRID) [PMID 26344197]; DGKZ (BioGRID) [PMID 33961781]; DHX15 (BioGRID) [PMID 26344197].
NOL6 interacts with DOT1L (BioGRID) [PMID 35850772]; EBNA1BP2 (BioGRID) [PMID 26344197]; ECT2 (BioGRID) [PMID 31586073]; EED (BioGRID) [PMID 24457600]; EGFR (BioGRID) [PMID 28065597]; ESR1 (IntAct/BioGRID) [PMID 31527615]; EXOSC4 (BioGRID) [PMID 33961781]; EZH2 (BioGRID) [PMID 27634302]; FANCD2 (BioGRID) [PMID 31180492]; FBL (IntAct/BioGRID) [PMID 26344197, 29568061, 34079125]; FGFBP1 (BioGRID) [PMID 33961781]; FOXA1 (BioGRID) [PMID 27926873]; G3BP1 (IntAct/BioGRID) [PMID 19615732]; G3BP2 (IntAct) [PMID 34901782]; H2AB2 (BioGRID) [PMID 33961781]; H2AB3 (BioGRID) [PMID 33961781]; H3C1 (IntAct/BioGRID) [PMID 29568061]; H3C10 (IntAct/BioGRID) [PMID 29568061]; H3C11 (IntAct/BioGRID) [PMID 29568061]; H3C12 (IntAct/BioGRID) [PMID 29568061]; H3C2 (IntAct/BioGRID) [PMID 29568061]; H3C3 (IntAct/BioGRID) [PMID 29568061]; H3C4 (IntAct/BioGRID) [PMID 29568061]; H3C6 (IntAct/BioGRID) [PMID 29568061]; H3C7 (IntAct/BioGRID) [PMID 29568061].
NOL6 interacts with H3C8 (IntAct/BioGRID) [PMID 29568061]; HBP1 (BioGRID) [PMID 29911972]; HNRNPU (IntAct/BioGRID) [PMID 26496610]; IFI16 (IntAct/BioGRID) [PMID 25665578, 25693804]; IKZF5 (IntAct/BioGRID) [PMID 28514442, 33961781]; JPH3 (IntAct) [PMID 32814053]; JUN (IntAct) [PMID 25609649]; KDF1 (BioGRID) [PMID 32239614]; KIAA0408 (BioGRID) [PMID 33961781]; KIF14 (BioGRID) [PMID 31586073]; KIF20A (BioGRID) [PMID 31586073]; KIF23 (BioGRID) [PMID 31586073]; LIN28A (IntAct/BioGRID) [PMID 24778252, 34816099]; LMNA (IntAct/BioGRID) [PMID 29568061]; MAGEB2 (BioGRID) [PMID 33961781]; MECP2 (IntAct/BioGRID) [PMID 28514442]; MEN1 (BioGRID) [PMID 35850772]; MEX3C (BioGRID) [PMID 26471122]; MIR1-1 (BioGRID) [PMID 28431233]; MIR1-2 (BioGRID) [PMID 28431233]; MIR106B (BioGRID) [PMID 28431233]; MIR107 (BioGRID) [PMID 28431233]; MIR10B (BioGRID) [PMID 28431233]; MIR122 (BioGRID) [PMID 28431233]; MIR128-1 (BioGRID) [PMID 28431233].
NOL6 interacts with MIR128-2 (BioGRID) [PMID 28431233]; MIR138-2 (BioGRID) [PMID 28431233]; MIR140 (BioGRID) [PMID 28431233]; MIR143 (BioGRID) [PMID 28431233]; MIR155 (BioGRID) [PMID 28431233]; MIR15A (BioGRID) [PMID 28431233]; MIR15B (BioGRID) [PMID 28431233]; MIR16-2 (BioGRID) [PMID 28431233]; MIR17 (BioGRID) [PMID 28431233]; MIR18A (BioGRID) [PMID 28431233]; MIR18B (BioGRID) [PMID 28431233]; MIR199A1 (BioGRID) [PMID 28431233]; MIR199A2 (BioGRID) [PMID 28431233]; MIR19A (BioGRID) [PMID 28431233]; MIR19B1 (BioGRID) [PMID 28431233]; MIR19B2 (BioGRID) [PMID 28431233]; MIR200B (BioGRID) [PMID 28431233]; MIR200C (BioGRID) [PMID 28431233]; MIR205 (BioGRID) [PMID 28431233]; MIR20A (BioGRID) [PMID 28431233]; MIR20B (BioGRID) [PMID 28431233]; MIR21 (BioGRID) [PMID 28431233]; MIR214 (BioGRID) [PMID 28431233]; MIR221 (BioGRID) [PMID 28431233]; MIR25 (BioGRID) [PMID 28431233].
NOL6 interacts with MIR29A (BioGRID) [PMID 28431233]; MIR29B1 (BioGRID) [PMID 28431233]; MIR29B2 (BioGRID) [PMID 28431233]; MIR29C (BioGRID) [PMID 28431233]; MIR34A (BioGRID) [PMID 28431233]; MIR34B (BioGRID) [PMID 28431233]; MIR34C (BioGRID) [PMID 28431233]; MIR363 (BioGRID) [PMID 28431233]; MIR429 (BioGRID) [PMID 28431233]; MIR451A (BioGRID) [PMID 28431233]; MIR7-2 (BioGRID) [PMID 28431233]; MIR7-3 (BioGRID) [PMID 28431233]; MIR9-1 (BioGRID) [PMID 28431233]; MIR92A1 (BioGRID) [PMID 28431233]; MIR92A2 (BioGRID) [PMID 28431233]; MIR93 (BioGRID) [PMID 28431233]; MIR98 (BioGRID) [PMID 28431233]; MIRLET7A1 (BioGRID) [PMID 28431233]; MIRLET7A2 (BioGRID) [PMID 28431233]; MIRLET7A3 (BioGRID) [PMID 28431233]; MIRLET7B (BioGRID) [PMID 28431233]; MIRLET7C (BioGRID) [PMID 28431233]; MIRLET7D (BioGRID) [PMID 28431233]; MIRLET7E (BioGRID) [PMID 28431233]; MIRLET7F1 (BioGRID) [PMID 28431233].
NOL6 interacts with MIRLET7F2 (BioGRID) [PMID 28431233]; MIRLET7G (BioGRID) [PMID 28431233]; MIRLET7I (BioGRID) [PMID 28431233]; MNDA (IntAct/BioGRID) [PMID 25665578]; MOV10 (BioGRID) [PMID 22658674]; MPHOSPH10 (BioGRID) [PMID 26344197]; MYC (BioGRID) [PMID 29467282, 35013218, 36424410]; MYCN (BioGRID) [PMID 35013218]; NAP1L5 (IntAct/BioGRID) [PMID 26186194, 28514442, 33961781]; NCBP2 (IntAct) [PMID 32960270]; NCBP3 (IntAct) [PMID 32960270]; NLE1 (BioGRID) [PMID 37689310]; NOC2L (BioGRID) [PMID 26344197]; NOL10 (BioGRID) [PMID 26344197]; NOP2 (BioGRID) [PMID 26344197]; NOP56 (IntAct/BioGRID) [PMID 26344197, 26496610]; NOP58 (BioGRID) [PMID 26344197]; NPM1 (IntAct/BioGRID) [PMID 26496610]; NR2C2 (BioGRID) [PMID 30463901]; NR3C1 (BioGRID) [PMID 31182584]; NUP43 (BioGRID) [PMID 37689310]; NXF1 (BioGRID) [PMID 22658674]; OBSL1 (BioGRID) [PMID 24711643]; PARP1 (BioGRID) [PMID 35013556]; PDCD11 (BioGRID) [PMID 33961781].
NOL6 interacts with PIMREG (BioGRID) [PMID 33961781]; PLEKHA4 (BioGRID) [PMID 31091453]; POP7 (BioGRID) [PMID 33961781]; PRC1 (BioGRID) [PMID 31586073]; PRKCSH (BioGRID) [PMID 33961781]; RAB39A (IntAct/BioGRID) [PMID 30021884]; RAC2 (BioGRID) [PMID 31871319]; RAF1 (BioGRID) [PMID 36244648]; RARA (BioGRID) [PMID 26496610]; RBM39 (BioGRID) [PMID 28302793]; RC3H1 (BioGRID) [PMID 30209976]; RHOA (BioGRID) [PMID 31871319]; RHOB (BioGRID) [PMID 31871319]; RHOC (BioGRID) [PMID 31871319]; RHOU (BioGRID) [PMID 31871319]; RND1 (BioGRID) [PMID 31871319]; RND2 (BioGRID) [PMID 31871319]; RNF2 (BioGRID) [PMID 24457600]; RNF4 (BioGRID) [PMID 29180619]; RPL10 (IntAct/BioGRID) [PMID 26496610]; RPL15 (BioGRID) [PMID 33961781]; RPL18A (IntAct/BioGRID) [PMID 28514442]; RPL31 (BioGRID) [PMID 34079125]; RPL4 (BioGRID) [PMID 33961781]; RPL7A (BioGRID) [PMID 33961781].
NOL6 interacts with RPS3 (BioGRID) [PMID 33961781]; RPS4X (BioGRID) [PMID 26344197]; RPS5 (BioGRID) [PMID 26344197]; RPS6 (IntAct/BioGRID) [PMID 29568061, 34079125]; RPS7 (BioGRID) [PMID 26344197]; RPSA2 (BioGRID) [PMID 33961781]; RRP1B (IntAct) [PMID 20926688]; RRP7A (IntAct/BioGRID) [PMID 26186194, 28514442, 33961781]; RRP8 (IntAct/BioGRID) [PMID 28514442, 33961781]; RRP9 (BioGRID) [PMID 26344197]; RSBN1 (IntAct/BioGRID) [PMID 28514442]; SCARB2 (IntAct/BioGRID) [PMID 30833792]; SERBP1 (BioGRID) [PMID 28695742]; SIAH1 (IntAct/BioGRID) [PMID 25416956]; SIRT6 (BioGRID) [PMID 34244565]; SIRT7 (BioGRID) [PMID 22586326]; SKP2 (BioGRID) [PMID 34237211]; SMC5 (IntAct) [PMID 36373674]; SMURF1 (BioGRID) [PMID 34662580]; SNRNP40 (BioGRID) [PMID 37689310]; SORT1 (IntAct/BioGRID) [PMID 26496610]; SRSF6 (BioGRID) [PMID 33961781]; SURF6 (BioGRID) [PMID 33961781]; TANK (IntAct/BioGRID) [PMID 30561431]; TIPARP (BioGRID) [PMID 35439318].
NOL6 interacts with TRADD (IntAct/BioGRID) [PMID 30561431]; TRIM28 (BioGRID) [PMID 29955894]; TRIM50 (BioGRID) [PMID 28431233]; TRIM67 (BioGRID) [PMID 36215168]; UBE2I (BioGRID) [PMID 19596686]; UTP20 (BioGRID) [PMID 26344197]; VCP (BioGRID) [PMID 29540532]; WDR46 (BioGRID) [PMID 28514442, 33961781]; YBX1 (IntAct) [PMID 25497084]; ZBTB48 (IntAct/BioGRID) [PMID 28514442, 33961781]; ZFC3H1 (IntAct/BioGRID) [PMID 28514442]; ZNF512 (IntAct/BioGRID) [PMID 28514442, 33961781]; ZNF746 (BioGRID) [PMID 25315684].